Organism: Homo sapiens
Source: Enrichr library Human Phenotype Ontology
Set type: genes associated with a phenotype
Resource: http://www.human-phenotype-ontology.org/

Genes (12):
- GJB2 (gap junction protein beta 2)
- GRIP1 (glutamate receptor interacting protein 1)
- RIPK4 (receptor interacting serine/threonine kinase 4)
- KRT85 (keratin 85)
- MBTPS2 (membrane bound transcription factor peptidase, site 2)
- FREM2 (FRAS1 related extracellular matrix 2)
- SOX18 (SRY-box transcription factor 18)
- BRAF (B-Raf proto-oncogene, serine/threonine kinase)
- PHGDH (phosphoglycerate dehydrogenase)
- FRAS1 (Fraser extracellular matrix complex subunit 1)
- TP63 (tumor protein p63)
- TWIST2 (twist family bHLH transcription factor 2)

Gene set: Absent eyelashes (HP:0000561)
